# fewer gonadal sheath cells

Organism: Caenorhabditis elegans
Source: WormBase phenotype annotations

Animals exhibit fewer somatic sheath cells surrounding each gonad arm, compared to controls.

Genes whose perturbation gives this phenotype (1):
- cki-1 (Cyclin-dependent kinase inhibitor 1): (RNAi) WBPaper00006209

Identifier: WBPhenotype:0001993
Parent terms: is a somatic gonad development variant; is a cell number decreased
